TG(18:0/18:4(6Z,9Z,12Z,15Z)/22:4(7Z,10Z,13Z,16Z))
Homo sapiens, Harmonizome dataset HMDB Metabolites of Enzymes

Link: http://www.hmdb.ca/metabolites/HMDB45334
Set type: metabolite
Association: protein-metabolite associations by manual literature curation
Measurement: association by literature curation

Genes (34):
- MGLL (monoglyceride lipase)
- LIPA (lipase A, lysosomal acid type)
- APOA4 (apolipoprotein A4)
- MTTP (microsomal triglyceride transfer protein)
- PNLIP (pancreatic lipase)
- DGAT2 (diacylglycerol O-acyltransferase 2)
- APOA5 (apolipoprotein A5)
- CD36 (CD36 molecule (CD36 blood group))
- LIPE (lipase E, hormone sensitive type)
- MOGAT1 (monoacylglycerol O-acyltransferase 1)
- PNPLA3 (patatin like domain 3, 1-acylglycerol-3-phosphate O-acyltransferase)
- SLC27A1 (solute carrier family 27 member 1)
- MOGAT3 (monoacylglycerol O-acyltransferase 3)
- CPT2 (carnitine palmitoyltransferase 2)
- P4HB (prolyl 4-hydroxylase subunit beta)
- LIPC (lipase C, hepatic type)
- CETP (cholesteryl ester transfer protein)
- MOGAT2 (monoacylglycerol O-acyltransferase 2)
- CPT1B (carnitine palmitoyltransferase 1B)
- LPL (lipoprotein lipase)
- APOB (apolipoprotein B)
- PLB1 (phospholipase B1)
- APOC3 (apolipoprotein C3)
- CES1 (carboxylesterase 1)
- CPT1A (carnitine palmitoyltransferase 1A)
- APOE (apolipoprotein E)
- PNLIPRP2 (pancreatic lipase related protein 2 (gene/pseudogene))
- LIPG (lipase G, endothelial type)
- PNPLA4 (patatin like domain 4, phospholipase and triacylglycerol lipase)
- LIPF (lipase F, gastric type)
- CEL (carboxyl ester lipase)
- APOA1 (apolipoprotein A1)
- PNLIPRP1 (pancreatic lipase related protein 1)
- DGAT1 (diacylglycerol O-acyltransferase 1)
